Organism: Mus musculus
Source: miEAA, NPInter mature

microRNAs (6):
- mmu-miR-187-3p
- mmu-miR-325-3p
- mmu-miR-34b-5p
- mmu-miR-34c-5p
- mmu-miR-449a-5p
- mmu-miR-449b

microRNA set: NONMMUG027591
